# Srf (serum response factor)

Organism: Mus musculus
Source: TFLink, small-scale evidence

Targets (20):
- Mmp2 (matrix metallopeptidase 2): inferred by curator [TRRUST]; PMID 12654640, 29087512
- Klf3 (Kruppel-like transcription factor 3 (basic)): chromatin immunoprecipitation assay, inferred by curator [GTRD, TRRUST]; PMID 29087512, 20404088, 27924024
- Tagln (transgelin): chromatin immunoprecipitation assay, inferred by curator [GTRD, TRRUST]; PMID 14970199, 29087512, 27924024
- Tgfb1i1 (transforming growth factor beta 1 induced transcript 1): chromatin immunoprecipitation assay, inferred by curator [GTRD, TRRUST]; PMID 27924024, 29087512, 21984848
- Ccn2 (cellular communication network factor 2): chromatin immunoprecipitation assay, inferred by curator [GTRD, TRRUST]; PMID 27924024, 29087512, 17215322
- Myh11 (myosin, heavy polypeptide 11, smooth muscle): inferred by curator [TRRUST]; PMID 29087512, 9529161
- Aqp2 (aquaporin 2): inferred by curator [TRRUST]; PMID 19190182, 29087512
- Barx2 (BarH-like homeobox 2): inferred by curator [TRRUST]; PMID 12486129, 29087512
- Myh6 (myosin, heavy polypeptide 6, cardiac muscle, alpha): chromatin immunoprecipitation assay, inferred by curator [GTRD, ORegAnno]; PMID 8782063, 27924024, 26578589
- Egr1 (early growth response 1): chromatin immunoprecipitation assay, inferred by curator [GTRD, ORegAnno, PAZAR, TRRUST]; PMID 12496415, 26578589, 18971253, 27924024, 16456537, 29087512
- Kcnmb1 (potassium large conductance calcium-activated channel, subfamily M, beta member 1): inferred by curator [TRRUST]; PMID 29087512, 19801679
- Myod1 (myogenic differentiation 1): inferred by curator [TRRUST]; PMID 29087512, 23406902
- Acta2 (actin alpha 2, smooth muscle, aorta): chromatin immunoprecipitation assay, inferred by curator [GTRD, TRRUST]; PMID 29087512, 19269978, 27924024
- Mylk (myosin, light polypeptide kinase): inferred by curator [TRRUST]; PMID 15550397, 29087512
- Actg2 (actin, gamma 2, smooth muscle, enteric): chromatin immunoprecipitation assay, inferred by curator [GTRD, TRRUST]; PMID 10993896, 29087512, 27924024
- Mmp14 (matrix metallopeptidase 14 (membrane-inserted)): chromatin immunoprecipitation assay, inferred by curator [GTRD, TRRUST]; PMID 12654640, 29087512, 27924024
- Fos (Fos proto-oncogene, AP-1 transcription factor subunit): chromatin immunoprecipitation assay, inferred by curator [GTRD, ORegAnno, PAZAR, TRRUST]; PMID 26578589, 9813041, 18557893, 18971253, 27924024, 29087512
- Nppa (natriuretic peptide type A): chromatin immunoprecipitation assay, inferred by curator [GTRD, TRRUST]; PMID 29087512, 27924024, 16597624
- Ckm (creatine kinase, muscle): chromatin immunoprecipitation assay, inferred by curator [GTRD, ORegAnno, TRRUST]; PMID 20404088, 26578589, 27924024, 15933209, 29087512
- Hmgxb4 (HMG box domain containing 4): chromatin immunoprecipitation assay, inferred by curator [GTRD, TRRUST]; PMID 27924024, 29087512, 20511232; inferred by curator [TRRUST]; chromatin immunoprecipitation assay, inferred by curator [GTRD, TRRUST]; PMID 29087512, 20511232, 27924024
